Organism: Mus musculus
Source: Alliance of Genome Resources disease annotations
Further genes annotated only to more specific terms: 584
Evidence codes: IEA electronic annotation

Associated genes (16):
- Adamts5 (ADAM metallopeptidase with thrombospondin type 1 motif 5): marker via orthology, IEA based on ADAMTS5 (Hsa)
- Bdnf (brain derived neurotrophic factor): implicated via orthology, IEA based on Bdnf (Rno)
- Becn1 (beclin 1, autophagy related): marker via orthology, IEA based on Becn1 (Rno)
- Ccn6 (cellular communication network factor 6): implicated via orthology, IEA based on CCN6 (Hsa)
- Grk5 (G protein-coupled receptor kinase 5): implicated via orthology, IEA based on GRK5 (Hsa)
- Gstm1 (glutathione S-transferase, mu 1): implicated via orthology, IEA based on GSTM1 (Hsa)
- Gstm2 (glutathione S-transferase, mu 2): implicated via orthology, IEA based on GSTM1 (Hsa)
- Gstm3 (glutathione S-transferase, mu 3): implicated via orthology, IEA based on GSTM1 (Hsa)
- Gstm6 (glutathione S-transferase, mu 6): implicated via orthology, IEA based on GSTM1 (Hsa)
- Hif1a (hypoxia inducible factor 1, alpha subunit): marker via orthology, IEA based on Hif1a (Rno)
- Map1lc3a (microtubule-associated protein 1 light chain 3 alpha): marker via orthology, IEA based on Map1lc3a (Rno)
- Map4k3 (mitogen-activated protein kinase kinase kinase kinase 3): marker via orthology, IEA based on Map4k3 (Rno)
- Mtor (mechanistic target of rapamycin kinase): implicated via orthology, IEA based on Mtor (Rno)
- Mtrr (5-methyltetrahydrofolate-homocysteine methyltransferase reductase): implicated via orthology, IEA based on MTRR (Hsa)
- Tbx4 (T-box 4): implicated via orthology, IEA based on TBX4 (Hsa)
- Tnf (tumor necrosis factor): marker via orthology, IEA based on TNF (Hsa)

Disease: arthropathy
A bone disease that is located in the joint.
Identifier: DOID:381
Synonyms: arthropathies; arthroses; Arthrosis; Infectious arthropathy; Joint Disease; joint diseases
Parent terms: is a bone disease; is a bone inflammation disease
Child terms with annotated genes: proximal symphalangism (2); Weill-Marchesani syndrome 2 (1); arthrogryposis multiplex congenita (61); progressive pseudorheumatoid arthropathy of childhood (1); hereditary arterial and articular multiple calcification syndrome (11); Frank-Ter Haar syndrome (1); spondyloarthropathy (61); primary hypertrophic osteoarthropathy (2); neurogenic arthropathy (1); ankylosis (49); synovitis (18); hemarthrosis (1); arthritis (492); Joint Instability (15); Crystal Arthropathies (17); Contracture (30); nail-patella syndrome (2)
